protein-arginine deiminase activity
Macaca mulatta, Gene Ontology annotations

Catalysis of the reaction: H2O + L-arginyl-[protein] = L-citrullyl-[protein] + NH4+, resulting in citrullination of the target protein. This reaction is calcium-dependent.

Identifier: GO:0004668
Parent terms: is a hydrolase activity, acting on carbon-nitrogen (but not peptide) bonds, in linear amidines
Child terms with annotated genes: histone arginine deiminase activity (2)
Aspect: molecular function
Evidence codes: IBA biological aspect of ancestor; IEA electronic annotation

Genes annotated directly (4):
- PADI1 (peptidyl arginine deiminase 1): enables, IBA; IEA
- PADI2 (peptidyl arginine deiminase 2): enables, IEA
- PADI3 (peptidyl arginine deiminase 3): enables, IBA; IEA
- PADI4 (peptidyl arginine deiminase 4): enables, IEA

Shown not to apply (1):
- PADI6 (peptidyl arginine deiminase 6): enables, IBA
